Transcription factor: CXXC4 (CXXC finger protein 4)
Species: Homo sapiens
Database: ChEA3 tissue library, other lower GI
Content: genes co-expressed with the factor in samples of this tissue

Co-expressed genes (300):
ASXL3, ZNF608, HHIP, SCN3A, GNG2, ACVR2A, PRKG1, BRINP3, CLVS2, FSTL5, CHL1, FAM184A, GPR63, ANO5, DYRK2, KHDRBS2, CERS6, KCTD16, ZNF154, ZFY, LRRC7, ZNF536, LRRC8B, RPL23AP33, TMEM200C,
NT5DC1, RAB27B, H2BC14, SCG3, SCN9A, GLYATL1, LCOR, RSU1P3, RP11-18B3.2, LCORL, MYCN, TTC6, ZNF518A, NAB1, NEFL, MALRD1, H2BC21, FOXL1, REEP1, C1QTNF3-AMACR, RP1-152L7.5, MEF2C, TIAM2, DAB1, PLCL2,
MYB, CCND2, PTPRK, OBI1, CDH9, IRAG2, PDE3A, TTBK2, GNRHR, COL19A1, CASP8AP2, SMAD1, HMGN2P30, FRMD5, SNRK, CDH1, H2BC3, EFR3B, GCOM1, ARHGAP42, CAVIN2, TOX, GALNT7, ZNF322, CTXND1,
H2BC17, FUT4, FER1L6, CHRM3, FAR2, FAM91A1, CAPN3, CALM1, USP30, ZNF415, HAPSTR1, TTN, PHB1P12, OR10AB1P, SNAP23, MGAT2, P2RY1, CNTN4, NBPF1, WEE2, IRF2BP2, NPNT, YTHDF3, DMXL2, PARG,
DLGAP2, CSNK2A1, MYCL, DGAT2, FOXN3, RP11-777B9.5, GLYATL1P1, NPY2R, OVOS2P, ZNF550, ZNF267, TLN2, KIAA1549L, EPB41L5, ZNF718, EDIL3, H2BC10, TBC1D14, SCAMP1, PTPRQ, NEDD4L, ATXN7L3B, H2BC11, PRELID2, BMS1P1,
LTA4H, CSNK1A1P1, ZNF512, CTD-2116N17.1, C3orf38, RNF2, OSBPL6, RP11-146B14.1, ARHGAP11B, PARGP1, NT5C1B, BAALC, DNMBP, MYOT, COCH, TCP10L3, IFT70B, SEMA6A, NFATC3, RP11-481A20.10, MCTP2, XKR7, ZNF845, GLCE, ZFP90,
H2BC18, TAS2R12P, SIGLEC16, RP11-611O2.3, OVOL1, LMO7, TUBGCP3, MBNL3, SMG1P6, H3C7, AC092835.2, REP15, SEC22B, RASGRF2, AC240274.1, ZNF839P1, ABCC6P1, PGCKA1, RP11-641C17.3, DCP1A, PPP1R2, RNF103, ENPP7P14, H3C1, STX6,
HMGCS1, STXBP5, DGKK, LRRC37A6P, GPN1, TSC22D2, RAB3C, BMS1P2, GAB1, RP11-206L10.8, SLC30A5, RP4-777O23.3, BEND3, ALG10, ZNF101P2, CTD-2083E4.5, SLC19A3, CH17-472G23.4, MRPS31P4, ENPP7P8, PDZK1, CHRNB2, FGF14, CSNK1A1, RPL30P2,
KCNN2, ZNF761, C3orf85, RPSAP41, MKRN3, MRPS31P5, RP11-50E11.2, FAM91A3P, BACH2, MTURN, PTENP1, SLC9A9, TRABD2B, CACNB2, ZNF705EP, IFT70A, RP11-188P8.3, RMDN2, ZRANB1, ZNF256, MPEG1, FOXD3, ANKRD18DP, CD101, CTC-527H23.1,
DONSON, SMURF2P1, MAL2, RP11-495P10.10, RPL23AP14, HNRNPA1P17, PIP4P2, BRI3BP, RP11-553K23.2, CD99P1, CDR1, PRIM2, AC016582.2, SNX18P9, UBE2L2, MLEC, RP11-496H1.1, RP11-1023L17.1, RP11-453E17.3, LINC03124, EAF1, RP11-702H23.2, EIF2S3, ZNF831, ULK4P2,
SAMD5, AC004381.8, MRPL35P2, BDNF, UBE2L4, OR2C3, AC007875.2, KRT18P63, RP11-1396O13.1, VDAC1P8, RP11-834C11.7, SMIM35, GPR61, EFL1, TMC3, ENPP7P2, RP11-27I1.4, RP11-903H12.5, RP11-295P9.13, NPM1P43, RP5-875O13.7, FOXC2, NBPF3, PVALEF, FOXP2,
METTL21EP, KCNJ10, NKX2-2, CSNK1G1, CALR4P, CALHM6, CDX1, RP11-83J16.3, SEPTIN14P19, PLGLB2, ZNF229, RPL23AP81, RRN3P2, GLS, KCNIP2, AC007326.1, LIN28B, TSLP, PHB1P8, HSD3B1, GXYLT1P4, ENPP7P4, SEC16B, MALL, SUGT1
